# negative regulation of protein neddylation

Organism: Xenopus laevis
Source: Gene Ontology annotations
Aspect: biological process
Evidence codes: ISS sequence or structural similarity

Any process that stops, prevents or reduces the frequency, rate or extent of protein neddylation.

Genes annotated directly (1):
- dcun1d3.L (DCN1, defective in cullin neddylation 1, domain containing 3 L homeolog): acts upstream of or within, ISS

Identifier: GO:2000435
Synonyms: negative regulation of RUB1-protein conjugation
Parent terms: is a negative regulation of protein modification by small protein conjugation or removal; is a regulation of protein neddylation
Regulates: negatively regulates protein neddylation
